Organism: Rattus norvegicus
Source: Rat Genome Database disease ontology annotations
Evidence codes: ISO sequence orthology

Genes annotated directly (1):
- Bltp1 (bridge-like lipid transfer protein family member 1): ISO from OMIM; ISO from ClinVar PMID:25558065

Disease: Alkuraya-Kucinskas syndrome
A syndrome characterized by arthrogryposis, cerebral parenchymal underdevelopment, clubfoot, and global developmental delay with severe cases being incompatible with life that has material basis in homozygous or compound heterozygous mutation in the KIAA1109 gene on chromosome 4q27.
Identifier: DOID:0111555
Synonyms: ALKKUCS
Parent terms: is a autosomal recessive disease; is a syndrome; is a Neurodevelopmental Disorders
